# SKOR2 (SKI family transcriptional corepressor 2)

Organism: Homo sapiens
Source: ChEA3 tissue library, liver
Content: genes co-expressed with the factor in samples of this tissue

Co-expressed genes (299):
NOVA2, POU3F2, FOXB2, STUM, ZFHX3, POU3F3, SP8, FEZF2, HMGB3, TAS2R41, ZIC5, RP11-424I3.1, TSPAN7, RPL18AP14, KRT19P4, ANKRD30BL, HS3ST4, CR848007.5, RP11-703P11.1, NPAS3, CPEB2, OR13C4, FOXF2, TUBBP10, GSG1L,
NPM1P11, OR13C1P, RP3-377O6.2, RNFT1P2, HIGD1AP6, RP4-808O4.2, CXXC4, NMNAT1P1, REPS2, CTD-2265D6.2, ELOA3DP, ERVW-1, NCAM2, NKX2-3, AC104772.1, HOXC12, RP4-631H13.5, CH17-472G23.4, RP11-459O16.7, BRWD1P2, ADRA1A, AC006994.1, RP11-404G16.2, RP11-118B18.3, TSHR,
ANKRD20A7P, RP11-511B23.4, RP11-312P21.2, CUL3, RP11-427P5.2, RTTN, HNRNPA1P29, RPL7AP15, MTND4P19, OR13C3, TRAJ58, MEX3D, RP11-407P18.1, CHCHD2P5, AC006499.1, FNIP2, LPA, AL133247.3, OR13C9, PSD3, CTD-2553L13.7, MRPL57P6, RPSAP72, RP11-268G12.2, MAP1LC3BP1,
AC009541.1, SLCO1B7, GAPDHP16, PIK3C2G, THUMPD3P1, TENM2, SOX5, MTCYBP23, PALM2AKAP2, GPM6BP1, GPM6BP2, SERBP1P6, RP1-209B9.2, AR, RP11-214O14.1, AC104651.3, PIK3R1, RP3-419C19.2, RP1-92C4.1, RP11-275N1.3, RP11-272L13.2, POLR2CP1, ONECUT2, KCNT2, RP11-299A16.1,
KRT17P8, THAP12P7, RP11-959F10.6, GCNT1P3, PPP1R11P2, KLF15, SNX18P5, VTA1P2, RASGEF1C, PPP1R14BP5, RP11-496B10.1, TYRO3P, PKP4P1, EXOC3, RP11-420B22.2, PTPN2P2, CCNB1IP1P1, YBX1P3, AC006499.4, RP11-925D8.1, RP11-317M22.1, PDE4DIP, OR10AC1, NDUFA8P1, RP11-472F19.1,
RP11-183E9.2, NFIA, SIK3, QRSL1P1, CR769776.3, EFCAB3, B4GALNT2, ACNATP, FNDC9, C11orf42, IGSF5, RP11-702L6.1, ARL2BPP8, RP11-925D8.3, ARHGEF26, SF3A3P1, RP11-403E24.1, CTD-3116E22.6, NPHP3-ACAD11, AKR1C5P, SPATA31G1, INVS, RP11-297K7.1, LLNLF-18A12.1, HMGB3P9,
LRRTM3, RP1-95L4.2, COX6B1P4, SNRPCP15, AC022819.1, LDLRAD4, ST8SIA3, RPL17P25, DNAJC19P1, ITPR2, PHLDB2, RP11-673D15.9, ATP8A2P2, HMGB3P21, MEGF11, FOXO1, CTC-287O8.1, CHRM5, RP1-145M24.1, RPL12P36, RNF152, APBA1, CTD-2197M16.1, RP11-397K18.1, TRAJ24,
OR5AN1, POU5F1P5, LPAL2, NKAIN3, NIP7P3, RP11-439E19.6, SRD5A1, SHOC1, NR3C2, DUTP1, CTD-2266L18.1, KIAA0825, AC002127.2, RP11-373N22.4, TRPM7, NEK10, TIGD1, FYTTD1P1, FABP5P15, TPRG1, CUX2, ZNF471, AC003989.4, RPS4XP18, MOGAT1,
ESPNP, REDIC1, AC004022.8, PURA, MESTP1, RP11-484L7.2, CAPS2, ZNF780A, IL1RAP, SLC22A25, RP11-557J10.3, FRRS1, AC096949.1, RP11-647O20.1, TAS2R3, RP11-289A15.1, EIF2S2P2, CICP3, RP4-682C21.2, METTL25, LAP3P1, CTD-2024I7.1, TMCC1P1, DISP2, RP4-655L22.5,
PRKAG3, COL25A1, ATXN1, ATP1B1P1, RP11-17E4.1, HSPE1P11, SLC1A2, NANOGP4, GXYLT1P5, PGAP1, RP11-176H8.1, RP1-76C18.1, MYCBP2, UNC80, ZBTB20, OR4F16, OR4F29, RP11-580P21.1, PDZD8, RP1-85D24.4, RP5-836E8.1, CTD-2014N11.3, CTD-2560C21.1, CFAP57, AP002962.1,
HECW2, ERVFRD-1, SNRPGP4, RP11-767N6.2, KLF12, MTND5P32, RPL7L1P10, FBXO15, STK33, NBEAL1, SYNE1, NBPF12, PGAM1P4, RP11-666F17.2, CLDN20, RYKP1, SLC10A5, MON2, SCGB2B2, CYP2C19, DPYD, TAS2R60, RP11-631M21.7, SEC63P1, RALGAPA2,
ADGRA3, EEF1B2P5, CTNNA3, HSP90B2P, KATNBL1P5, ABCA8, RP11-470B22.1, FAM151B, C12orf60, RP11-15J10.8, TBC1D32, UTY, INS, RP11-809N8.6, MTND3P12, ACACB, CDC42EP3P1, RNF11P2, ANKAR, AC005336.4, RP11-215C7.3, RPL7P46, MSH3, SORBS2
